Gene set: RIN3
Species: Homo sapiens
Database: Harmonizome dataset Pathway Commons Protein-Protein Interactions
Description: Ras and Rab interactor 3. RIN3 is a member of the RIN family of Ras interaction-interference proteins, which are binding partners to the RAB5 small GTPases (see RAB5A; MIM 179512) (Kajiho et al., 2003 [PubMed 12972505]).[supplied by OMIM, Mar 2008] (NCBI Entrez Gene Database, 79890)
Link: http://www.ncbi.nlm.nih.gov/gene/79890
Set type: interacting protein
Association: protein-protein associations from low-throughput or high-throughput protein-protein interaction data
Measurement: association by data aggregation

Genes (62):
ABL1, AMOTL2, ARSB, ASPM, ATAD3B, BIN1, CAVIN1, CAVIN3, CEP170, CNMD, CRK, CSPP1, DOCK7, ERBIN, FYN, GRB2, HSPA8, IK, IKZF2, IL4R, IQCE, KIF25, KNDC1, LMNA, LMO7,
LRPPRC, MAX, MFGE8, MICALL2, MIPEP, MLH3, MYC, NAV2, NCK1, NLRX1, NRXN3, PABIR2, PDZD2, PLCG1, PTPN14, RAB11FIP5, RAB5A, RAB5B, RAB5C, RABAC1, RCOR3, RGS2, RIMS2, ROBO2, SCO2,
SDK1, SEC31B, SPATA31E1, SPEG, SRC, TNFAIP1, TTN, TUBA4A, TUT4, UBA52, XDH, XYLT1
